PMC10178712__F5
Homo sapiens, Harmonizome dataset PFOCR Pathway Figure Associations 2024

RNA-sequencing analysis revealed the role of trimethylamine-N-oxide (TMAO)-mediated signaling in vascular dementia (Pathway Figure Optical Character Recognition, )

Study: PMC10178712
Link: https://pfocr.wikipathways.org/figures/PMC10178712__F5.html
Set type: pathway
Association: protein-pathway associations extracted from figures in published literature
Measurement: association by literature curation

Genes (9):
LCN2, WNT9B, S100A8, CYBB, CCL2, CCL4, MMP3, ATP2A1, SPP1
